Metabolic Diseases
Homo sapiens, Harmonizome dataset HuGE Navigator Gene-Phenotype Associations

Set type: phenotype
Association: gene-phenotype associations by automated GWAS curation
Measurement: genetic association by text-mining

Genes (100):
ACAT2, ACE, ACHE, ADAMTS9, ADGRV1, ADIPOQ, ADRB2, ADRB3, AGTR1, ANGPTL3, APOA1, APOE, AQP7, ASTN2, ATF7IP2, ATP2B1, BCHE, BHMT, BMP4, CBS, CEBPD, CELSR2, CETP, CILP2, COL5A2,
CPEB4, CST1, CTSS, CYP7A1, DHFR, DNM3, DOCK7, ENPP1, F2, F5, FABP2, FHOD3, FTO, GATA4, GBE1, GHR, GRB14, HECTD4, HFE, HLA-DQA1, HOXC13, IGF2, IL1R1, IL6, IRS1,
ITGB3, ITPR2, JAK2, LDLR, LEPR, LIPC, LPL, LY86, LYPLAL1, MEIS2, MTHFD1, MTHFR, MTR, MTRR, MTTP, MYL2, NFE2L3, NISCH, OAS3, PON1, PPARA, PPARG, PRKAR2B, PSRC1, PTS,
RETN, RLN3, RNF144A, RSPO3, RXFP3, RXFP4, SELE, SELENOS, SELP, SLC19A1, SORT1, SOX5, STARD3, STK11, TBX15, TCN2, TGFB1, THBS1, THNSL2, TREML2, UBASH3B, UCP2, VDR, VEGFA, ZNRF3
